Organism: Drosophila melanogaster
Source: Alliance of Genome Resources disease annotations
Evidence codes: IEA electronic annotation

Associated genes (1):
- Sod2 (Superoxide dismutase 2 (Mn)): implicated via orthology, IEA based on Sod2 (Mmu)

Disease: Canavan disease
A leukodystrophy characterized by onset in early infancy, atonia of neck muscles, hypotonia, hyperextension of legs and flexion of arms, blindness, severe mental defect, megalocephaly, and death by 18 months on the average that has material basis in homozygous or compound heterozygous mutation in ASPA gene encoding aspartoacylase on chromosome 17p13.
Identifier: DOID:3613
Synonyms: ACY2 deficiency; Aminoacylase 2 Deficiency; ASPA Deficiency; Aspartoacylase Deficiency; Aspartoacylase Deficiency Disease; ASP Deficiency
Parent terms: is a autosomal recessive disease; is a leukodystrophy; is a Nervous System Heredodegenerative Disorders
